# L-aspartate import across plasma membrane

Organism: Escherichia coli K-12
Source: Gene Ontology annotations
Aspect: biological process
Evidence codes: IDA direct assay; NAS non-traceable author statement

The directed movement of L-aspartate from outside of a cell, across the plasma membrane and into the cytosol.

Genes annotated directly (5):
- dcuA (C4-dicarboxylate transporter DcuA): acts upstream of or within, IDA PMID:29995997
- gltI (glutamate/aspartate ABC transporter periplasmic binding protein): involved in, NAS PMID:336628
- gltJ (glutamate/aspartate ABC transporter membrane subunit GltJ): involved in, NAS PMID:336628
- gltK (glutamate/aspartate ABC transporter membrane subunit GltK): involved in, NAS PMID:336628
- gltL (glutamate/aspartate ABC transporter ATP binding subunit): involved in, NAS PMID:336628

Complexes and other annotated entities (1):
- Glutamate/aspartate ABC transporter complex: involved in, NAS PMID:336628

Identifier: GO:0140009
Parent terms: is a L-aspartate transmembrane transport; is a amino acid import across plasma membrane
